Disease: autosomal recessive nonsyndromic deafness 107
Species: Xenopus laevis
Database: Alliance of Genome Resources disease annotations
Description: An autosomal recessive nonsyndromic deafness that has material basis in compound heterozygous mutation in the WBP2 gene on chromosome 17q25.
Identifier: DOID:0080262
Synonyms: autosomal recessive deafness 107; DFNB107; HEARING LOSS, AUTOSOMAL RECESSIVE 107; WBP2-RELATED CONDITION
Parent terms: is a autosomal recessive nonsyndromic deafness
Evidence codes: IEA electronic annotation

Associated genes (2):
- wbp2.L (WW domain binding protein 2 L homeolog): implicated via orthology, IEA based on WBP2 (Hsa)
- wbp2.S (WW domain binding protein 2 S homeolog): implicated via orthology, IEA based on WBP2 (Hsa)
